Structure: SPso1L
Species: Caenorhabditis elegans
Database: Alliance of Genome Resources curated wild-type expression
Description: Cell of socket of male copulatory spicule, post-embryonic pedigree B_gamma.pl.
Identifier: WBbt:0004958
Synonyms: B_gamma.pl
Parent terms: is a post-embryonic cell; is a SPsoL

Genes expressed here (1):
- dbl-1 (Protein dbl-1): (Nematoda Life Stage, in situ reporter) PMID:9847238
